Organism: Homo sapiens
Source: MSigDB 2026.2.Hs, GO biological process

Members (134):
ABCA12 ABI2 ACTA2 ADAM7 ADD1 AFDN AKT1 AMOTL2 ATF4 BAD BFSP1 BMAL1 BMP4 BMP5 BMP6 CCDC88C CDH2 CDH5 CDK6 CDSN CLDN1 CLDN3 CLDN5 CLOCK COL18A1
CUL3 DACT2 DLL1 DSP EFNA5 EPHA2 EXPH5 EZR F11R F2RL1 FER FLNA FOXJ1 FOXP3 GATA1 GRHL2 GSK3A GSK3B GSTM3 HPSE ICAM1 IFT22 IFT27 IKBKB IL1B
IL6ST IQGAP1 JAG1 KCTD10 KDF1 LUZP1 MAGI1 MAGI2 MARVELD2 MET MIR29B1 MIR541 MSN MYADM MYO1E NKX6-1 NOTCH1 NOTCH2 NPHS1 NPHS2 NR5A2 NTRK1 PAX6 PDE2A PDE4D
PDGFB PDPK1 PECAM1 PKHD1 PLCB1 PLEC PODXL POF1B PPP1R16B PROC PROX1 PROX2 RAB13 RAB25 RAP1A RAP1B RAP1BL RAP2C RAPGEF1 RAPGEF2 RAPGEF3 RDX RFX3 RHEB RHOB
RILPL1 RILPL2 ROBO4 ROCK1 ROCK2 ROS1 S1PR2 S1PR3 SCX SIPA1L3 SIX3 SOX18 SOX8 SOX9 SPINT2 SRC STC1 STX2 TJP1 TJP2 TJP3 TLR9 TMEM79 TMOD1 TNF
TNFRSF1A VCL VEGFA VSIG1 WNT5B WNT7A WNT7B YAP1 ZDHHC21

Gene set: GOBP_EPITHELIAL_CELL_DEVELOPMENT
epithelial cell development
Exact source: GO:0002064
